Organism: Homo sapiens
Source: miEAA, NPInter mature

microRNAs (75):
hsa-miR-448, hsa-miR-23a-3p, hsa-miR-28-3p, hsa-miR-587, hsa-miR-617, hsa-miR-10b-3p, hsa-miR-1183, hsa-miR-328-3p, hsa-miR-548j-5p, hsa-miR-1297, hsa-miR-494-3p, hsa-miR-492, hsa-miR-548h-5p, hsa-miR-26b-3p, hsa-miR-4676-3p, hsa-miR-3064-3p, hsa-miR-645, hsa-miR-3138, hsa-miR-485-3p, hsa-miR-4644, hsa-miR-130a-3p, hsa-miR-3074-3p, hsa-miR-33b-3p, hsa-miR-488-3p, hsa-miR-486-3p,
hsa-miR-548d-3p, hsa-miR-23b-3p, hsa-miR-200c-3p, hsa-miR-10a-3p, hsa-miR-429, hsa-miR-361-3p, hsa-miR-545-3p, hsa-miR-377-3p, hsa-miR-499a-3p, hsa-miR-548c-3p, hsa-miR-19b-1-5p, hsa-miR-138-2-3p, hsa-miR-200b-3p, hsa-miR-649, hsa-miR-892c-3p, hsa-miR-643, hsa-miR-6504-3p, hsa-miR-33a-3p, hsa-miR-668-3p, hsa-miR-656-3p, hsa-miR-548a-5p, hsa-miR-375-3p, hsa-miR-452-3p, hsa-miR-23c, hsa-miR-371a-3p,
hsa-miR-223-3p, hsa-miR-4306, hsa-miR-149-3p, hsa-miR-548b-3p, hsa-miR-3136-5p, hsa-miR-4282, hsa-miR-185-3p, hsa-miR-26a-2-3p, hsa-miR-1197, hsa-miR-200b-5p, hsa-miR-1284, hsa-miR-548w, hsa-miR-548i, hsa-miR-301b-3p, hsa-miR-4295, hsa-miR-559, hsa-miR-186-3p, hsa-miR-562, hsa-miR-513a-3p, hsa-miR-498-5p, hsa-miR-3149, hsa-miR-144-3p, hsa-miR-497-3p, hsa-miR-212-5p, hsa-miR-16-1-3p

microRNA set: TRAPPC6B
